Organism: Homo sapiens
Source: Enrichr library UK Biobank GWAS v1
Set type: genes mapped to variants associated with a trait
Resource: https://www.ukbiobank.ac.uk/tag/gwas/

Genes (303):
ABHD17C, ACE, ACOX1, ADCY9, ADH1B, ADK, ADO, ADRA1D, ADRB1, AEBP2, AGT, AKR1B10, ANAPC4, ANAPC5, APOLD1, ARHGAP42, ATF1, ATG7, ATP2B1, AXIN1, BAG6, BANK1, BMAL1, C1GALT1, C2,
CABCOCO1, CACNA1D, CACNB2, CAND1, CARINH, CARMIL1, CASZ1, CCDC170, CCDC33, CDC25A, CERS5, CFAP58, CHD3, CKAP5, CLINT1, CMIP, COL4A1, COPS4, CSK, CWF19L2, CYP11B2, CYP1A2, CYP2C19, DBH, DEFB112,
DEFB136, DGKZ, DNAJB8, DPEP1, DPYSL2, DVL3, EBF1, EBF2, EFR3B, ENPEP, ERI1, EXD1, FAM167A, FAM193A, FBN2, FES, FGF5, FGF9, FGFR2, FHL5, FIGN, FOLH1, FOSL2, FOXP2, FTO,
FURIN, GATA4, GIP, GIT2, GML, GOSR2, GRIPAP1, GTF2B, GTF2IRD2, GUCY1A1, H1-1, H4C3, HAAO, HECTD4, HFE, HIC1, HIPK2, HIVEP3, HLA-DQB1, HLX, HNF4G, HOXA13, HOXC5, HRCT1, HSD17B12,
HSF5, HSPA4, IL37, INPP5A, INSR, IRAK1BP1, IRF1, IRS1, IRX1, JARID2, JMJD1C, JPH2, KAT2B, KAT5, KCNJ11, KCNK2, KCNK3, KCNK5, KCNN2, KDM2B, KDM4B, KLF14, KLF16, KLHL21, KLHL3,
LCORL, LFNG, LHFPL2, LIMA1, LINC02871, LINC02911, LINC02912, LMAN1L, LRRC10B, LSP1, MADD, MARK3, MC4R, MCTP2, MECOM, MEF2C, METTL4, MEX3C, MIA2, MICA, MLF1, MORC3, MRAP, MRAS, MSL2,
MSRA, MTF2, MTRF1, MYBPC3, MYO9B, NAA25, NAA60, NCALD, NCOA1, NDP, NEK10, NFATC2, NGF, NHERF2, NIN, NMT1, NOC3L, NOS3, NPNT, NPR1, NPR3, NR3C2, NRIP1, NT5C2, OR4A47,
OR4A5, OR4C11, OR4C12, OR4C13, OR5AK2, OR5W2, OR8U3, OVOL1, PAQR5, PBX2, PCDH18, PDE10A, PDE1A, PDIA2, PDILT, PHF21A, PIK3CG, PKHD1, PKP4, PLCB1, PLEKHG1, PLPP3, PODXL, POM121C, PPP1CC,
PRDM6, PREX1, PRKAG2, PRKD3, PRL, PRSS36, PTEN, PTPRJ, PURG, RAD51B, REEP3, RERE, REXO1, RGL3, RGS7BP, RIMKLB, RNF34, RPH3A, RPRML, RRAS, RSPO3, RUNX3, RXFP2, RYK, SBF2,
SDCCAG8, SEPTIN9, SERPINI1, SETBP1, SGCG, SH2B3, SH3TC2, SIK1, SIK2, SIPA1L1, SLC2A4, SLC30A5, SLC35A2, SLC35F1, SLC39A8, SLC4A10, SLC4A7, SLC7A1, SLC9B1, SNRNP70, SNRPF, SNTG1, SNX10, SNX16, SORCS3,
SOS2, SOX6, SOX7, SP9, STAG1, STK38L, SVEP1, SWAP70, TBC1D1, TBC1D12, TBC1D19, TBX2, TCF21, TERT, TFAP2B, TFCP2, THADA, TMEM161B, TMEM219, TNKS, TNS2, TRAP1, TRIM36, TRIM48, TRIM49B,
TSC22D2, TTLL6, UBASH3B, UBN1, UMOD, UNC5C, USP38, VDR, WBP1L, WDTC1, WNT2B, WNT3A, WT1, XKR6, XPO1, ZBTB10, ZBTB46, ZC3HC1, ZFP36L1, ZFP91, ZNF184, ZNF318, ZNF423, ZNF462, ZNF689,
ZNF831, ZSCAN23, ZZEF1

Gene set: Doctor diagnosed high blood pressure 6150 4
